VSIG10
Homo sapiens, miEAA, miRTarBase mature

microRNAs (5):
hsa-miR-421 hsa-miR-4709-5p hsa-miR-1306-5p hsa-miR-335-3p hsa-miR-296-3p
